# PMC3910540-725780.f1.xlsx-Table S5-MYC Target Genes In Human ES Cells Ji Wu Et Al 2011 MYC

Organism: Homo sapiens
Source: Enrichr library Rummagene transcription factors
Set type: gene sets mined from supplementary tables of open-access papers
Resource: https://rummagene.com/

Genes (368):
ABCB10 ABCC4 ABCE1 ABHD12 ACAA1 ACADVL ACBD5 ACYP1 ADAT2 AKT3 ALKBH8 ANAPC1 ANKMY2 ANKS1A ANXA2 ANXA2P2 APEX1 APOM ARHGAP9 ARID4A ARRDC3 B3GALT4 BACH1 BMP2 BMP4
BMPR2 BYSL C2CD2L CALN1 CCDC186 CCDC191 CCDC47 CCDC77 CCDC86 CCL26 CCNJ CCT3 CD55 CDC25A CDCA7L CEBPZ CENPV CGA CGAS CHST10 CISD1 CITED2 CLDN10 CLK1 CLK4
CNBP COG8 COL5A3 CPVL CPXM1 CR1 CR1L CTTN CYCS CYFIP1 CYP27B1 DBN1 DCAF13 DDIAS DDX20 DDX21 DDX42 DDX43 DHX15 DHX33 DHX9 DKC1 DKKL1 DLGAP5 DLX5
DPYSL3 DTL DVL2 DYDC2 E2F8 ECE2 EDEM3 EDNRA EIF3B EIF5A2 EPB41L4B EPS15 ERH ESPNL ESYT2 FAM162A FAM216A FASTKD2 FBL FBXO15 FBXO8 FEN1 FGFBP3 FOSL2 FOXA3
FOXP3 FOXRED2 FUS FXYD6 FXYD6P3 G3BP1 GALNT6 GAR1 GART GDAP2 GEMIN4 GINS1 GLI1 GNG12 GNL3 GOLGA4 GPATCH4 GRHL2 GRWD1 GSE1 GTF3C4 GUCD1 H2BC13 HDHD5 HEBP1
HELLS HEY2 HIVEP1 HMGN3 HNRNPD HNRNPDL HSP90AB1 HSP90AB3P HSPA8 IGSF3 IL23A ILF3 INO80D IRF2BP2 IVNS1ABP JADE1 JAG1 JAM2 JPH1 KAZALD1 KLHL3 KPNB1 KPTN KRT35 LAPTM4B
LIN28A LIPT1 LMNA LRAT LRFN5 LRRC2 LRRC3B LUC7L3 MAD2L2 MAK16 MANBA MAT2A MCM10 MCM3 MCM6 MCM7 MDN1 METTL1 METTL13 METTL2A METTL2B METTL8 MID1IP1 MLLT10 MPC1
MRPL3 MRPS9 MRTO4 MTERF1 MTFP1 MTHFS MXD1 MYBBP1A NABP1 NAT10 NCOA7 NDUFAF2 NDUFAF4 NDUFB10 NECTIN1 NIFK NMNAT2 NOB1 NOL11 NOL6 NOL8 NOLC1 NOP16 NOS1AP NPM1
NPR1 NUCLEOLIN NUDC NUDT10 NUDT11 NUS1 NUTM1 OTX2 PAICS PAK1IP1 PARN PDF PELP1 PES1 PFAS PGK1 PGM2 PHB1 PHF14 PIF1 PIK3R3 PINX1 PLEKHF2 PMAIP1 POLE3
POLH POLR1B POLR1G POLR3K PPAT PPFIBP1 PPP1R13L PPRC1 PRDM10 PRIMA1 PROK2 PRPS1 PRR22 PSD3 PTMA PTPRF RAB17 RANBP1 RBBP4 RBM12 RBM15 RCBTB2 RDH8 RFX3 RGS16
RHOC RIOK2 RNASEK RPRD1B RRM2 RRP12 RRS1 RSL1D1 RUVBL1 S100A11 SAMD8 SAP30L SCAF8 SCARB1 SCLY SCYL2 SDAD1 SDC1 SDCBP2 SEPHS1 SERBP1 SET SETSIP SFRP2 SH3BP4
SINHCAF SLC11A2 SLC19A2 SLC1A3 SLC1A5 SLC38A1 SLC38A5 SLC49A4 SLCO5A1 SLIRP SMARCC1 SNRNP25 SNRPD3 SNU13 SOX2 SP5 SPOPL SPRY1 SRM SRSF6 SRSF7 SSBP1 ST6GAL1 STC2 SUGT1
SUPT16H SURF2 SURF6 SWSAP1 SYBU SYNCRIP SYT4 TARS1 TCIRG1 TEAD2 TEAD4 TFE3 TGFB1 THBS2 TLE4 TMEM132D TMEM68 TMEM9B TMF1 TNFRSF8 TNPO3 TOMM40 TP53 TRA2B TRIM39
TRIM65 TRMT112 TSPAN14 TSPAN33 TSR1 TUBB2B TXNDC17 UBE2S UBLCP1 UNG UROD USP2 UTP14A UTP14C UTP20 UTP23 VPS13B VPS37A WDR3 WDR33 WDR35 WDR74 WDR75 WNT5A WNT5B
XPO1 XYLT1 YJU2 YWHAG ZBTB44 ZFP36L1 ZKSCAN5 ZNF160 ZNF18 ZNF180 ZNF239 ZNF3 ZNF347 ZNF551 ZNF655 ZNF665 ZNF691 ZWILCH

Study: PMC3910540
